LONAFARNIB
Homo sapiens, DGIdb

Targets (9):
- ABCB1 (ATP binding cassette subfamily B member 1): NCI
- BIRC5 (baculoviral IAP repeat containing 5): NCI
- FNTA (farnesyltransferase, CAAX box, subunit alpha): inhibitor; ChEMBL
- FNTB (farnesyltransferase, CAAX box, subunit beta): inhibitor; ChEMBL, PharmGKB
- HRAS (HRas proto-oncogene, GTPase): inhibitor; GuideToPharmacology
- KRAS (KRas proto-oncogene, GTPase): inhibitor; GuideToPharmacology
- LMNA (lamin A/C): PharmGKB
- NRAS (NRAS proto-oncogene, GTPase): inhibitor; GuideToPharmacology
- ZMPSTE24 (zinc metallopeptidase STE24): PharmGKB
